Category: Non-coding RNA: ncRNA (part 3 of 3)
Species: Caenorhabditis elegans
Database: WormCat

Genes, continued:
Y42H9B.7, H19M22.10, F39E9.19, C09G12.19, F33C8.5, F52B10.13, C03H12.2, F52E10.8, T14D7.4, C29A12.21, C08A9.12, F13D11.15, F46A8.13, ZK836.15, F47B10.10, R155.7, ZC412.13, T21B6.8, K07C10.4, C15C7.10, F44E5.16, R08B4.10, F39C12.5, Y37B11A.4, C34E11.19,
Y92C3A.6, F11D5.32, R153.5, T26H10.5, F34H10.8, Y92C3A.4, F48A11.10, Y43F8A.6, ZC449.9, F32A6.13, C23H4.12, F15G9.7, F09C12.14, F52B10.19, B0350.72, K04G11.7, C27D11.2, W04D2.14, Y37E11B.12, C47G2.22, K04A8.16, C53D6.18, F38B6.12, F35G2.14, C15H7.8,
K05F1.12, C16E9.18, ZK484.10, ZK381.39, Y60A3A.34, K05B2.7, T21D9.3, Y54E10A.21, Y69A2AR.40, F41D9.10, Y116A8C.471, T12B3.8, F26A3.11, F20B10.7, F02D10.11, F52B10.11, F02H6.72, C10G8.9, F52B10.12, K11C4.13, F32B5.11, Y71H9A.7, B0250.16, F07B10.8, F02E8.7,
R07G3.13, F47B3.9, C06E7.90, F58B4.9, F28E10.8, T22B11.9, T26E3.15, W03D8.12, C01B7.12, K02A4.12, K03H1.19, F48B9.9, B0491.11, F48A9.4, F48C11.7, T04A6.7, W01G7.6, F44C4.12, F11D5.23, F28F9.12, F38A3.4, ZC64.7, T28D9.14, Y80D3A.14, C11G10.t1,
C06G1.14, W06B11.11, C54G7.7, F44E7.14, Y51H7C.28, T10H9.9, Y47C4A.2, F40H3.13, F47B7.10, F01G12.14, F38E9.10, F38A6.7, H01A20.4, C03C11.7, F56D1.17, T01B4.4, K01F9.7, C01F4.6, Y105E8A.37, C43G2.29, C45G7.11, T12B3.7, C13C12.7, Y17G7A.2, C46G7.107,
F59F3.10, F49H12.8, Y38F2AR.16, F56E3.20, K08A8.14, F09F9.11, E04D5.8, C06A1.12, F31C3.16, T14F9.12, B0336.14, F25H8.23, C53D6.17, C54D10.19, F55D12.9, F02G3.8, ZK525.5, Y94H6A.17, F26H11.9, Y41E3.459, F36D1.22, C15C8.10, Y119D3B.25, F11D5.31, R31.4,
C02B10.73, F35G2.8, Y53F4B.56, D1046.12, C31G12.12, cTel29B.2, F28F9.7, W01F3.4, B0041.10, F01E11.15, F58H1.25, C02B4.12, C06E4.21, W10D5.5, F18A12.9, C02B4.10, R03C1.6, C18D1.15, Y51H7C.36, R04E5.15, Y67A10A.342, W02B8.7, F09F9.10, K08F8.9, F25C8.6,
Y66D12A.26, F38G1.4, K07H8.14, ZK1290.21, C29E6.14, Y15E3A.7, ZC581.12, C45B2.9, K02B12.10, F13H6.14, C18F3.9, Y73B6BL.277, F57B7.10, K02E11.13, F14F3.6, D1005.8, F15A8.14, Y47C4A.3, T24B8.11, F40E10.9, B0238.18, ZC123.10, T24D8.10, T27F7.6, C29A12.16,
Y53F4B.54, K08B5.4, T19D7.11, T02E9.29, C02C6.5, F55C10.8, C01C4.5, T01C1.10, H30A04.6, F26A10.18, T04F3.10, F31B12.8, F39B3.5, Y51H7C.26, Y102A5D.22, F01G12.9, T06H11.6, F59C12.11, anr-55, F19B6.9, C05C9.11, Y105C5A.1279, F16H6.12, K03H9.7, R11B5.3,
K02E11.14, F45H7.8, cTel29B.1, F46G11.10, F54E4.15, tts-1, K04A8.15, F28E10.12, VC5.15, C11G6.6, F17E5.4, R02D5.18, F43G6.12, C11E4.11, T05B4.16, F09G8.12, Y17D7B.11, anr-57, K09A11.8, C33F10.19, ZC317.8, F26F12.10, R06C1.9, T14F9.13, T26H10.6,
F46F3.19, C42C1.19, C53B7.9, Y51H7C.24, Y51A2D.24, F43G6.13, B0350.83, K02B12.11, F26F12.11, Y53C10A.20, F02G3.6, Y46G5A.45, F46H6.10, K09E9.9, F28F9.9, W09C5.13, C03B8.6, F55C10.9, Y39A1B.6, Y39G8C.12, F41C6.9, ZK792.9, C18H7.16, F31B12.6, C31H2.11,
W03C9.10, F17E5.5, F20B10.12, C14F11.11, T21B6.9, Y113G7A.18, F48E3.13, C39D10.16, Y49E10.35, K09C8.11, C23H5.14, F35B12.15, K03E5.9, F02G3.4, C42D8.15, F40E10.7, C40H5.15, W01D2.9, F15A2.13, F25H8.24, F28F5.11, H13N06.10, F38B6.18, T27F7.9, T02E9.26,
C48B6.11, F59C12.6, F53G12.15, F54A3.8, T28B11.9, C29A12.15, Y116F11A.8, D1022.14, T19C11.2, F55C12.12, Y116A8C.466, W02G9.9, T28F12.4, K08A8.31, C44E4.10, F45D3.16, Y71F9AL.20, T07D1.9, F38B6.13, F09D5.9, F22B3.12, T01B10.12, W02F12.10, F28D9.5, Y48B6A.20,
C48G7.4, Y65A5A.27, F45B8.7, R09F10.14, F53F10.7, F31F6.10, C55A6.18, Y69E1A.15, C34B4.13, T22B7.18, F22E12.11, F16F9.10, T14E8.7, anr-48, C06E4.15, K07C10.6, F13D11.9, Y39G10AR.28, F47G6.6, C54E4.6, Y73B3A.29, R12B2.12, AH9.7, C33A11.5, EGAP3.1,
R13H4.11, T24H10.11, F31B12.9, K04D7.11, Y54G2A.67, Y39B6A.70, F11C1.13, T23C6.6, K04H4.12, T27F7.7, T21C12.12, B0025.7, C02D4.14, K12G11.12, T07F10.11, Y51H7C.37, ZK287.12, K03A11.7, F53F10.6, Y75B8A.48, C23H5.10, T25F10.9, H06O01.5, F54D12.12, Y116F11B.23,
Y106G6G.9, C34F11.14, C18E9.14, T02E9.8, W08E3.5, T22B7.13, K03H9.8, F53B2.13, F54C9.16, F38B7.16, C35A11.8, F23H12.15, K10G6.6, C07H6.11, C44E12.7, T14F9.20, B0478.25, C34G6.12, F31E8.18, T19D12.14, Y22D7AR.19, F35G2.13, W09G3.12, F43G9.16, F35D2.8,
F44A2.9, Y66A7AL.7, R11F4.5, Y60A3A.35, Y80E2A.1, Y105C5B.1417, Y52B11A.17, C52E4.13, F53F4.22, F47B10.11, F20A1.13, C18C4.16, R07B1.20, B0303.17, T01A4.6, Y51H7C.30, T27B2.2, ZK381.45, K07E3.10, T24D3.4, C15C7.11, C33B4.9, F08C6.10, K03B8.18, C52B9.16,
ZK381.49, ZK945.11, F48B9.11, C47G2.11, C06A6.13, T06A4.6, K09E2.6, Y65A5A.25, K01D12.19, H15M21.1, AC3.14, Y34B4A.17, C16B8.9, C24H12.15, F53B7.12, C01B7.13, Y67D8A.8, T27F2.7, Y71F9AR.7, Y70C5A.5, M04B2.11, T19C4.22, C04H4.5, C27D6.14, C01B10.46,
M117.10, mir-5549, Y67D8C.14, R02F11.7, F39E9.25, C04C11.13, T10A3.4, ZK973.21, C25A11.7, C04A2.14, Y51A2D.28, ZK180.14, C24E9.1, F56F3.7, Y49E10.31, ZC506.6, C28F5.8, R01E6.13, F46G11.16, F53F1.14, M79.7, ZC53.15, T27B1.8, F31E3.10, Y23H5A.9,
F14H12.16, R10F2.7, Y39A3CL.12, T01G1.6, C01F1.8, F37B12.5, Y39B6A.83, R151.15, T19D12.12, C34D1.14, F20B10.5, R03H10.12, C54D10.17, B0244.13, T28B11.24, F41D9.15, K11D9.6, K04G7.13, C33F10.15, B0240.5, K04D7.15, C07H6.14, ZK757.8, C54G7.14, C08D8.4,
Y104H12D.6, C09D4.8, C13G3.7, T04C9.8, PAR2.5, Y14H12A.3, C52G5.6, C41G11.19, Y73B6BL.281, K02C4.10, F54A5.4, C01F6.12, F40H3.7, Y71H9A.6, C02B4.11, Y38A10A.9, F45B8.17, D2023.11, R10E12.10, F32A5.11, C09D8.10, H03A11.5, Y75B8A.45, R03A10.14, C16D9.15,
E01G6.8, F55A12.16, F35A5.12, F57B1.11, Y47D3B.20, R153.4, ZC328.7, R13A1.15, T25F10.10, F08G2.16, B0350.75, C45E1.10, T13H10.14, F39D8.5, C48D5.5, Y111B2A.29, T03G6.5, R52.11, Y73B6BL.278, T05B11.10, Y104H12D.9, mir-392, F13H6.12, R03E9.6, R08C7.18,
F22E10.6, F08C6.15, T28D6.14, T10B5.13, F14D1.2, T27E4.14, C07A4.4, W03G11.8, ZK328.11, C06G1.12, Y42A5A.8, C41C4.15, Y52B11B.2, F01G12.15, F44G3.18, Y53F4B.60, B0416.9, F55G1.18, F43G6.15, C55A6.20, F11E6.20, B0495.12, ZC412.14, F55G7.6, F22A3.13,
Y38F1A.11, C29E6.10, Y51H7C.17, C13C12.4, F38E9.9, F25D1.10, C27C7.12, K04D7.10, T25E4.4, F28E10.10, F25D1.11, ZK1193.6, C33F10.23, T19D2.5, Y76F7A.3, C43F9.16, F44E5.13, C18H9.12, F26A10.21, D1014.11, C10G11.17, C15C6.5, F31E8.11, C36F7.17, anr-35,
Y73F8A.1160, R08C7.17, Y67D8A.7, ZC513.18, C16B8.7, F44E5.10, F09A5.11, T21B10.13, F45D3.13, W10C8.12, C06C3.13, Y39H10A.9, T19C4.18, Y92C3A.8, T25C12.8, F35G2.7, F54A3.7, C16C2.6, W01C8.12, R53.9, D1079.2, H36N01.2, T22E5.14, Y59H11AR.8, ZK180.17,
T04F3.6, C28A5.8, T24B8.23, F59D6.10, C26E6.15, R53.11, T28B4.10, T22D1.21, F25G6.20, T14B4.18, F46C8.15, F42H10.9, T19C3.11, F25G6.17, C18A3.13, Y40C5A.16, F46C8.18, R12E2.18, C48C5.5, F35G2.18, F15A8.12, F56A11.12, H03A11.8, K02H8.6, F47B8.17,
R12H7.6, F41E7.13, ZK867.9, ZC53.11, C04A2.10, Y51F10.12, Y67D2.11, B0034.9, Y38H6A.8, ZC21.15, F32H2.15, Y71H9A.4, K02G10.12, W07G4.12, C34F11.13, C45B2.18, F16B3.4, C40C9.14, K03H9.5, F18E2.10, T04C12.19, C14F11.28, C54G7.8, D1081.17, Y22D7AR.18,
F54E4.9, ZK945.12, C04A2.9, F54D12.15, F57G12.3, F23H12.21, ZK381.61, F46F6.6, T13H10.11, C23F12.6, C48A7.14, C06E1.13, F28B1.13, Y105E8A.42, C09D8.3, F56F4.11, C26C6.14, K10C8.5, F44E8.43, C06B8.13, K04C2.11, C53D6.19, C12D12.7, B0524.8, F55D10.7,
R07B5.11, VC5.14, C44E12.8, C15A7.6, K02B2.38, T01H3.8, C02H7.5, T08B1.8, R04B3.6, C27A12.12, B0310.11, C16C8.23, R186.14, F49H12.11, F31F6.12, C34F11.10, C32C4.9, F59F5.8, CE7X_3.3, C49C3.22, C15C7.12, K12C11.8, F39B2.13, C38D4.11, ZK795.8,
Y40C5A.17, ZK899.11, K04H4.10, B0391.13, F52E4.10, F42D1.6, ZC504.11, F15D3.11, H24G06.3, Y37E11AL.13, Y38F2AL.11, F57F4.7, Y39B6A.78, T04F3.8, F48C11.6, T01B4.6, C24A8.13, Y73F8A.1167, T10B11.10, ZK1067.10, F18E2.13, ZK185.7, F19D8.10, T06A1.10, ZK867.17,
Y40H7A.308, T05A1.17, T02E9.27, W07E11.7, C55H1.4, ZC404.17, ZC64.6, F54D12.21, R04F11.13, cTel17.2, T14B4.17, ZK40.3, R13H4.10, W05B10.8, T14E8.6, K02G10.10, ZK596.5, F47F6.13, H32C10.95, C02C6.7, Y34F4.7, F54E7.13, R04E5.17, C33G3.9, Y119D3B.10,
F47F2.9, F15A8.10, F57G12.6, F46C8.11, C08G5.9, T28B11.7, C52G5.10, W02B12.17, Y53H1C.4, F42G8.16, K08A8.4, R08B4.12, C26F1.13, C54D1.8, K12H6.13, R02D5.23, C45B2.16, F35A5.9, Y50D7A.14, C42D4.17, ZK836.9, C52E4.14, K11C4.14, Y15E3A.9, T01C1.6,
D1065.6, F22D3.7, ZK512.15, F47F6.11, Y46E12A.12, F25H10.8, B0379.10, F45H7.9, anr-17, R09H10.11, C01F4.8, D1007.22, C30B5.10, B0454.22, F32H5.8, R07D5.7, B0563.16, Y37B11A.5, R04F11.9, C16E9.16, ZK757.6, C16B8.8, Y71A12B.27, Y7A5A.14, C09G5.11,
C16B8.10, T28C12.11, F41E7.15, Y77E11A.19, F37H8.12, Y51H4A.27, F59D12.7, C32C4.11, cTel79B.2, ZK652.14, C30C11.7, C31G12.13, M79.8, F09G8.11, F36F2.11, K06G5.6, T21E12.8, C01F1.7, T08G3.15, F56E10.7, F02C12.9, T14F9.19, C15C6.6, D1053.6, C54G6.7,
F54F12.6, Y60A3A.32, T10B10.12, T25D1.5, Y110A2AL.19, Y41C4A.27, F43B10.5, C14C11.10, W10C4.2, K06C4.23, T20B12.12, C56G2.17, C14C11.9, Y69A2AR.42, CD4.16, C04C11.19, B0273.111, K09A11.10, C18E3.10, C18C4.17, F41G4.11, M04D5.5, F19B10.14, B0336.15, C45G7.12,
T28C12.8, C24A8.10, C37E2.9, Y59E1B.5, F23H12.14, K07E12.7, ZK945.14, T27F7.5, Y46D2A.6, F09A5.10, F12D9.8, T19B4.9, C05B10.16, B0454.16, W01A11.12, Y38E10A.31, F32F2.3, ZK792.11, C25B8.9, C06A12.18, T27B1.9, T14G12.8, F49D11.13, Y37F4.12, K03C7.9,
F53G2.13, F13D11.13, F11C1.11, K01A6.20, Y37E11C.3, F35E8.19, C56A3.13, C10B5.4, K06A1.7, C02D4.7, F10D2.15, C18C4.13, F55B12.12, T22E5.13, C01F6.16, C36F7.22, W09G10.7, T06F4.21, C16E9.9, F26A10.14, R01E6.11, H37A05.5, ZK381.48, T02E9.18, C04D8.2,
T22A3.13, F31E3.8, F41C6.13, F13H6.11, B0222.14, F35A5.11, F25H8.8, T13H2.8, M02F4.11, Y18D10A.29, F52H2.10, Y42A5A.11, T19F4.4, C24H12.13, F49H12.12, K01A12.8, F22E12.6, anr-47, W05E10.17, K04H4.15, T07D1.10, C41C4.18, anr-18, T01B6.10, C39E6.10,
B0414.12, F38E11.22, D1009.8, F07A11.11, F33D4.13, F54E4.8, F22B3.13, C14F11.33, C39F7.6, C56G2.21, W04E12.13, F54E4.6, ZK652.15, W03G11.16, F12D9.14, C18A3.21, C25A8.9, VF15C11L.1, C50C3.15, F53G12.16, C45G7.8, C33G3.11, C08G9.7, ZC373.8, T22B11.6,
Y18H1A.17, F16A11.6, W03G1.11, B0240.7, F27D9.10, F40H3.9, T07H8.11, ZK813.10, W01F3.5, D2013.11, H01G02.14, Y48A6B.15, W06H8.14, R06C1.14, ZK287.15, F01G12.13, K11H3.9, ZC15.11, C56A3.14, C28A5.12, K08A8.27, F28F5.13, F34H10.7, K01A11.8, T02G6.12,
M03E7.9, C07G1.11, F14B8.11, W05E10.19, ZK563.9, F57G4.13, Y53C12B.9, T04C10.8, ZK287.14, F19H6.8, D1086.21, Y44A6C.4, C47D2.4, R09F10.15, T05A12.6, T04C9.11, C18H9.11, K02A4.11, K06A4.13, K04A8.13, M03E7.6, F56D1.9, C51E3.12, F54F11.4, Y6B3B.14,
C33G3.13, Y71A12B.30, K04B12.7, F48C11.8, H06I04.11, C17D12.15, F14D12.10, ZK697.16, F31E8.15, K06G5.5, H30A04.11, R02D5.22, T09A5.19, B0393.16, T07D3.11, C31H2.5, F22E12.9, F57G12.13, T24D8.14, F54D5.21, B0457.12, ZC190.14, T23B3.7, D1009.7, Y48B6A.25,
F53B6.10, B0024.18, R07B1.18, C08B6.17, T08A9.17, F53B6.12, F45B8.11, F08C6.9, F57C7.10, F56A11.13, C25D7.18, K10G4.14, C02D4.15, ZK381.38, C54A12.6, F54G8.8, F45B8.21, R02D5.19, C26E1.5, Y71F9B.17, F56B3.15, T10H4.19, T06H11.16, T24A11.11, F55G1.19,
F29G9.10, F53B1.15, T14F9.6, B0457.15, F01G12.11, K07C10.7, F28B4.6, F32D8.16, K01B6.6, K01A6.19, DL2.1, T26C12.9, F32B6.13, W03A5.8, T14F9.17, Y39A3CL.14, F25G6.19, K03C7.13, ZK1290.20, W05E10.7, F56F3.12, C07E3.15, F41E7.20, Y105C5A.1275, Y41G9A.16,
B0454.12, ZK1151.4, F42G4.10, F38H4.15, T05B9.3, T04D3.10, C05D2.15, F22F1.5, ZK617.11, F42H10.13, W04D2.13, Y48C3A.22, F54F2.13, F35C8.10, H08J11.9, F39B2.12, F45B8.9, Y69E1A.14, F46A8.12, C07A12.12, R53.10, F37D6.9, F07C3.11, Y53C10A.22, C25A11.8,
C18A11.10, W08F4.14, C14B9.11, T04C12.27, M163.20, F14D12.12, F47C8.5, F56E3.15, C06G1.11, ZK20.10, C31G12.9, F54F2.11, F40F11.6, F55D10.9, F59C6.19, F39E9.20, ZC21.16, B0457.17, R10E12.11, T21H3.9, T06A4.7, ZK1025.17, C13G5.3, C45E1.8, C01B7.14,
F48C1.12, W07G9.3, C03C11.5, F18G5.10, B0563.14, T28B11.11, T07D3.12, C41G11.16, C26F1.14, H14A12.8, C09D8.8, F55C12.14, F28C1.14, C04C11.5, F26D11.15, Y52E8A.7, T05A10.8, K02B9.6, C01B7.8, F40F4.10, C11G10.8, T28A11.24, F13H6.10, K06G5.8, K02D3.4,
F49H12.10, C28G1.8, F56B3.14, T06D8.14, B0403.10, F45D3.9, C33D12.12, K04D7.9, F37A4.10, Y41C4A.24, F38E11.23, B0399.3, T04G9.9, B0034.8, F40H3.14, ZC477.19, K01A6.9, K10B4.8, anr-12, F58H1.18, F15B9.15, Y39B6A.79, F31D4.11, F58B4.10, F27D4.10,
K10D3.9, W01A8.11, Y38F2AR.17, C05H8.4, Y51H7BR.11, T19C4.11, H37A05.6, F09C3.7, F56A12.9, T24F1.9, C34F6.15, F11C1.14, F36H12.66, W03G11.18, K08A8.10, C10F3.13, F49B2.8, F56A12.11, Y62F5A.14, W07E11.6, T22D1.22, Y38F2AR.21, C44H4.11, C13D9.13, F37B12.10,
C14F11.29, Y39D8B.5, F44C4.10, K09F5.9, T24B8.17, C45E1.7, F56E10.6, T04C10.6, B0334.17, H19M22.8, F49E7.3, C54E4.10, F53B1.12, C07E3.17, C10C5.11, Y113G7A.21, R12G8.3, R08D7.8, F22A3.17, F48C5.8, T21B6.12, F45E6.7, F30H5.7, F45E4.16, Y38H8A.11,
K10D6.22, T18D3.12, Y73B6BL.275, C10F3.12, F11A6.8, B0344.3, F41E7.11, C50A2.5, F19F10.13, F33G12.9, K03H9.15, ZK546.20, T09F5.18, ZK112.14, ZK381.60, K08A2.9, K02E10.11, F11A6.7, T24E12.14, F46F3.23, Y104H12D.7, Y38H8A.10, H19M22.5, H01G02.9, W02G9.7,
C26G2.10, T19A5.11, B0457.11, M01H9.7, C55H1.5, ZK970.11, F45D3.15, K11D2.6, T25F10.11, F25G6.18, C49F8.8, C13B4.5, T10D4.18, F25D7.7, K01B6.9, C29F3.9, R01E6.10, T13B5.11, F53F8.9, T23B5.5, K10D6.21, K09E9.12, ZK470.10, ZK131.14, C06C3.14,
Y39A1A.29, T28H10.5, T21B6.11, Y51H7C.22, ZC21.11, C49F8.7, C33D12.9, C55A6.16, C25F6.24, F44E5.12, F11E6.21, R06C1.11, ZK617.8, T01A4.8, C14F5.9, T10D4.17, C49F8.6, T28B11.6, C11G10.3, F56A8.10, W03G11.6, F22E12.12, C07G2.4, K09F6.14, C16B8.6,
M79.5, C13G3.4, C23H4.11, R31.6, T10E10.9, F45H11.10, K10C3.12, F52D2.14, F10E9.15, F22E10.10, C27A12.11, Y37E3.25, F40H3.10, Y22F5A.8, F20H11.6, F08C6.12, C13G3.11, F59H5.4, R10E12.6, B0495.16, F28F5.14, F09F9.15, C30B5.13, H01G02.12, C06G4.7,
ZK783.8, F32A6.9, F13G3.14, C49H3.15, F11D5.33, F08H9.14, C02C6.8, ZK973.25, ZK40.6, ZK1131.2, F19B6.8, Y73B3A.28, F31E8.12, C16E9.23, F33G12.8, C05E11.15, F47E1.11, C17H12.33, Y51A2D.29, K02A4.5, C27F2.12, R06C1.12, K08A2.17, F40E10.8, C56G7.4,
W02G9.6, C33D3.6, M05B5.9, R13A1.16, T19F4.2, anr-7, R07G3.15, C46G7.110, T09D3.11, Y40H7A.310, F35G2.11, ZK1025.18, T05B4.17, C54E4.7, F45E4.15, C05B10.17, T21B10.12, ZC477.20, F16F9.18, F26D10.22, ZC64.15, Y116A8B.98, B0524.7, T23F2.8, C03B1.16,
F52F12.11, T09B9.9, T23F11.8, F55B11.132, Y59A8B.27, C45E1.6, ZK867.15, F01G12.12, C23H3.11, C13G3.10, F38B6.21, R13H4.12, Y34B4A.14, F18A11.12, C17G1.9, B0379.8, T07C12.17, F40G9.20, F09E5.23, C18B2.8, F28A12.7, Y69H2.21, K02A11.8, F52B10.6, ZC123.8,
ZK973.17, T24B8.22, W07G1.22, K06C4.20, F57B1.12, F45B8.10, C31H2.12, Y40B1A.5, R166.6, F18G5.8, Y42H9B.5, C24B5.9, T19D12.11, C50E10.16, K03H4.3, T14F9.18, ZK809.13, Y51H7C.21, C18B12.11, R186.10, Y57E12B.7, ZK381.37, B0403.9, F42D1.13, JC8.17,
F29F11.19, T24B8.19, T01A4.5, Y37E11AL.14, F35H8.9, Y73B3A.27, Y97E10AM.3, M79.13, T14E8.5, F25B4.14, W06A7.8, C17H11.7, D1054.23, ZK377.8, ZC190.13, F35E12.11, Y71F9AR.8, Y50D4C.10, F58D5.13, T19C11.3, F59A3.14, F54F7.13, F52E10.11, R07D5.9, C40C9.6,
F12D9.10, C30B5.12, T04C12.26, Y71A12B.26, W07G1.25, K02A4.4, C08F8.14, C25D7.17, C26B2.13, F07G11.10, ZC250.9, B0350.81, C05E11.11, E03E2.2, F43E12.7, Y73F8A.1170, T10H10.7, K02D10.7, F57B9.12, F58A4.19, B0350.67, F28C1.10, C54E4.9, T27E4.15, T05B11.12,
T04F3.7, T06D10.6, F43E12.6, M117.11, C06E2.13, ZC412.15, C07A12.13, K10H10.14, F52F12.13, Y71H9A.5, F57B7.12, C02B4.7, F39B3.6, Y41G9A.13, F41H10.36, F31E3.9, C29A12.14, F12A10.11, F13D11.21, K04F10.9, C14E2.9, C07A4.7, Y119D3B.26, F12D9.18, C07A12.19,
Y76A2B.9, ZK930.13, F59H5.5, F58G11.9, Y105E8A.49, C54E4.8, D2092.13, F26D12.99, F25F6.2, K01A12.6, F39E9.21, K11H3.11, Y7A9C.1, F57G12.4, C04E6.14, W08D2.12, F12F3.7, C34H3.15, ZC513.16, W07G1.14, C05D2.16, C52G5.8, C03C10.10, T24B8.10, F56E3.11,
R03H10.10, T25B9.13, K08A2.10, F52E10.9, Y108G3AL.8, C01G8.10, R10E8.10, H36N01.5, F46C3.8, T19H12.13, C43F9.15, Y51H7BR.10, C31G12.6, F01D5.14, Y57G11C.1136, E02C12.15, B0198.8, K06A4.14, C16E9.27, F49E7.5, C45B2.10, T22E6.1, D1081.16, B0403.8, T04A6.6,
C40H5.16, H14N18.8, F38E11.25, Y40H7A.309, T18D3.10, C33F10.18, F20D1.18, T18D3.13, C05D2.14, C49A9.39, F26G1.14, K01F9.6, srpr-2.1, T28B11.12, F55A12.15, T06H11.17, Y105E8B.14, T14F9.16, C26E6.13, ZK682.10, C18A3.23, C27H6.10, C17G10.11, F26A10.19, C34B4.10,
C47D2.3, C05D9.10, Y7A5A.23, W03C9.11, F38A6.9, T28B11.22, T28B8.10, W05E10.20, F54A3.9, K12G11.9, C56E10.6, Y71D11A.8, T28D9.15, F09F3.14, ZK287.13, R153.3, F21H7.17, R08C7.16, T19B10.13, T20F10.9, Y41G9A.15, F47E1.13, anr-13, ZK867.12, T25F10.8,
C46C11.5, W01H2.5, F12F3.8, F15G9.8, C41A3.8, T28C12.14, T23G5.9, T01H10.10, Y66D12A.29, C52A10.4, D1022.12, Y38C1AA.16, ZK381.52, W05E10.14, C02B10.72, C24D10.47, R09A1.6, Y22D7AL.18, F11E6.19, F22H10.10, C31H2.6, F46B6.15, F08B1.8, F13A2.13, F25H8.17,
K03B8.20, C04C11.16, C04C3.13, F22B3.14, F13E6.10, K03F8.4, F57B1.15, R09A8.6, Y57G11C.1138, F35E8.20, C06E4.18, W06B11.6, Y105E8A.38, C35A11.7, ZK512.14, K08D9.8, F40F9.16, F54C9.17, R02E12.12, F08G2.12, C11E4.10, T21E12.7, M70.12, F07A11.14, C35C5.16,
C36B1.15, Y51B9A.12, C25F6.15, ZK617.15, ZK84.14, Y49G5B.3, F45D3.8, C29A12.18, T06F4.6, C32D5.18, M01A10.7, R03D7.11, T03F7.12, F28F5.9, F09F3.18, E01H11.4, ZK682.8, R11B5.4, K11E4.10, F35C12.6, F56E3.6, C24B9.17, C04C3.10, K08A8.29, R10E12.9,
Y51H7C.40, K08A8.5, F35G2.10, B0457.13, Y63D3A.12, Y47D3B.21, R11E3.17, C06E4.17, T08G2.5, T10C6.19, T04F8.13, Y71F9B.18, C37E2.10, C26E6.16, Y108G3AL.9, W08F4.16, Y111B2A.34, C03F11.6, F48G7.14, Y48B6A.17, K08E7.11, C49A1.14, Y82E9BR.27, T19A6.6, F46H5.9,
R07G3.14, F31E8.10, F31F7.6, F39B3.7, T05E11.10, ZK270.5, F33D11.15, ZK617.9, T05B4.18, F42A10.11, R08E3.5, F56E3.13, F25F8.6, Y55F3BR.18, Y51H7C.27, C42D8.17, T27A10.9, ZK377.6, K08B4.43, F55F1.9, T24D8.15, Y38C1AA.18, Y37E11AL.16, C16E9.8, K10D6.8,
Y69H2.26, F57F4.8, F48C5.4, F11D5.34, F28D1.19, C48C5.4, F33D4.12, C48D5.4, F43D9.10, C34H3.11, C34E11.10, C05A9.11, C25B8.10, F52B10.9, T22B2.10, B0198.5, B0280.20, C54C6.8, C30B5.15, B0478.23, C01B9.6, B0403.13, W06B3.5, Y105E8A.44, ZC487.7,
W01B11.7, C02D4.9, C27F2.13, F09E5.18, B0491.10, T28C12.7, B0334.18, F41G3.22, F58H1.13, T19D12.13, C14B9.15, Y106G6D.9, F28B4.8, B0280.22, C05B10.21, Y51H7BR.9, H21P03.4, C34H3.19, Y39E4B.17, T27A8.6, F56E3.19, W09H1.7, C04F1.4, F58B6.8, F32G8.12,
C29A12.10, C34F11.12, T10E9.12, Y75B8A.56, F48C5.3, Y57G11A.225, T28B11.13, F44E5.9, B0495.11, R166.9, T25F10.7, F10C1.15, K03C7.6, K12H4.11, R10E12.4, K12G11.8, T10E10.12, F29C4.11, R173.8, T05E12.10, F49E10.24, Y46E12BL.8, T24D11.5, M03A1.11, F57G12.12,
C30A5.12, F46F3.20, K02E11.15, F09G2.13, F53B3.9, Y47H9C.19, C05E11.13, T26E3.16, F56D1.11, W09B12.4, ZK1193.7, B0198.9, Y38H6A.7, ZC412.11, F14B8.13, ZK909.7, F52F10.8, F29G9.15, F20G2.9, F52F10.9, Y69H2.24, C44C10.14, K10D6.10, R03E9.10, F25H8.25,
Y37F4.15, Y77E11A.20, Y57E12B.9, F29F11.15, Y116F11B.20, Y105E8A.39, C10A4.12, ZC504.10, C18A3.18, C15H7.6, C41G11.7, T01H8.7, C48A7.11, anr-5, Y38H6A.6, C47G2.14, F39B3.4, F11A6.5, F55B12.15, F54H12.9, Y48A6B.16, W02B3.8, F14F3.13, C05E11.14, W05B10.7,
Y105E8B.15, F49E10.9, C54H2.6, F09F3.15, Y54G9A.12, R90.12, T13H10.16, C26D10.8, F02E8.10, Y48B6A.23, ZK265.11, B0350.78, T19F4.6, F10F2.10, F57B7.13, F19C6.8, F09A5.12, F15A8.13, W03G11.12, Y53F4B.52, C40C9.7, VB0395L.2, cTel3X.3, Y75B8A.58, W07G1.16,
E01G6.11, T01G1.7, F17C8.11, F59D12.10, Y41D4B.33, F35E2.12, C16E9.15, F25H8.21, ZK994.11, C06A6.10, F47C8.7, F57G12.8, C27C12.10, C41A3.7, F09E5.20, VB0395L.3, F57G4.12, C07A4.8, F42G4.9, Y57A10A.41, C10G11.16, T11F9.27, F02E8.11, F42D1.7, T04C12.18,
H34C03.19, F10C2.9, F20B10.9, K02E2.15, F31E8.7, F20B10.10, F14F11.4, H08J11.8, E04D5.7, C14F5.10, Y59A8B.34, F42H10.14, F13H8.14, R05G6.20, F11D5.26, F10C1.12, C53C9.5, K11G9.8, F26G1.12, F55C10.10, C53C9.4, 2RSSE.7, ZC84.9, F28A12.6, T05B11.9,
F36D4.12, C54D1.9, ZC504.9, C55B6.6, F18H3.6, C26B2.12, T25E4.3, Y53H1C.10, C17G1.12, C12C8.6, ZK899.9, F36D1.20, F14B8.9, F59G1.13, T21G5.8, Y57E12B.5, C08G9.10, F16F9.14, M04D5.4, F41E7.12, Y50D4C.8, F44E5.11, cTel3X.2, T06E8.3, T06G6.15,
Y6B3B.13, Y105C5A.1278, K10D6.6, C14F11.22, K08F8.13, Y46E12A.7, F15A8.9, B0310.7, T01C1.8, Y87G2A.22, F02G3.3, F49E10.14, C27H6.12, F11A1.11, F37H8.11, ZK381.59, K07E12.5, Y48G10A.9, C15F1.14, C06H2.9, F31E8.20, M70.6, F56F10.7, C08G9.4, T13H10.4,
T08H4.7, F11D5.8, C06A8.15, F13H6.16, ZK836.16, C43C3.10, T03G11.17, H30A04.5, B0457.14, K01A12.7, C38C5.3, Y20F4.11, DY3.10, C24G6.10, R05D3.13, Y116F11B.21, F13H6.23, ZK662.9, B0250.17, F55F1.8, R08E3.12, F31F7.5, Y110A2AL.18, R03A10.8, M60.14,
C11E4.17, F31D4.10, Y59H11AR.9, C48C5.6, F22F7.9, K02A11.10, ZK563.8, F52B10.17, F41D9.13, W02H5.17, C34H3.8, F25H8.12, C34B2.12, C47E12.16, W09C5.14, C30G12.11, C27F2.14, F56A12.8, F58B6.6, C34D1.13, ZC53.18, T06H11.8, C04C11.23, F46H5.11, Y37E3.26,
Y82E9BR.30, T24D11.2, C56G2.18, F35E12.12, F28F5.8, F35H10.14, Y41C4A.31, F09F9.13, F11C1.15, C24A8.9, Y48A6B.17, Y14H12A.4, Y69A2AR.45, R02E12.11, F35D2.16, T19D2.8, F15A8.15, F46E10.15, C45E5.53, Y105E8A.48, C36F7.8, Y38A10A.10, C03A7.15, F11D5.29, F53H10.4,
F28F9.14, F33A8.13, K08E5.10, F09C12.11, T04C12.29, C44C11.5, K08F8.14, F58F6.10, F57C7.11, H34C03.21, F43C9.9, Y70D2A.3, T20F10.10, C41G11.6, M01G4.7, C09H10.15, Y94H6A.13, R01E6.12, F46F3.22, T26H2.14, F52F12.16, R05D7.8, Y51B9A.13, C06G1.16, F56E3.10,
F46C8.13, Y40A1A.5, C10F3.11, B0457.10, Y54G9A.13, F08G5.19, F25H8.10, B0350.69, Y71G12B.42, F12A10.12, K07A3.5, C05C9.14, R13A5.16, Y76A2B.7, T04F8.10, C31G12.11, T13H10.17, C37A5.14, C18D1.18, C10C5.9, Y49F6A.8, Y43H11AL.5, B0457.18, F08F1.12, C06G1.9,
D1005.9, B0393.15, W09B12.2, F23F1.11, F58G11.8, C17D12.12, C28G1.7, ZC504.14, C49A1.12, K03H1.16, ZK1128.9, C40H1.12, M01H9.9, Y10G11A.91, C04A2.12, Y24D9A.13, F47D12.10, C09B9.84, F37D6.12, C04H5.10, Y7A5A.19, C10G11.14, T14F9.8, K02E2.14, C04D8.3,
C31H2.8, T23E1.6, Y45G5AM.11, C41G11.9, F36D1.16, C41G11.11, C01B12.9, F52D10.12, W02G9.8, T25D10.10, C13B9.5, F26A10.20, ZK617.7, F53B7.10, C03H5.10, C31H2.7, T14F9.22, T26H10.7, F53B1.14, VB0365.2, T24B8.13, R06C1.10, K04D7.16, F53B6.11, C48A7.8,
F08F1.20, F40F9.14, K03H6.9, B0350.82, F37B12.6, F26A10.9, H30A04.9, T24D8.16, F55D12.8, Y65B4BL.12, C40C9.9, Y48B6A.22, R03E9.7, B0393.12, C55A6.14, W06F12.8, F56A6.6, Y102A11A.14, anr-21, F54A3.11, F49E10.18, F26A10.23, T24B8.16, F45E1.13, M01E11.9,
F47B10.12, Y54E10A.27, F40F11.5, Y39A3CL.15, K03B8.17, C05C9.13, C16E9.7, F56H11.9, F28E10.13, F09C12.13, ZK1098.13, C09H10.14, K10D6.15, ZK370.10, Y40B10A.10, C16E9.10, C09D8.9, T25D10.6, K02A11.6, ZC247.5, C17G10.12, W02B8.8, F16F9.8, C40H5.11, Y57G11C.1132,
ZK836.18, F12D9.9, F18E2.9, F09D5.5, Y7A9D.65, F31B9.5, F46G11.13, W07E6.7, T27F2.5, Y71F9B.21, H34C03.18, F59B10.9, F58F12.9, C44E12.6, F46F2.11, C06E2.11, R12C12.13, C26G2.4, T07D1.11, C09D1.4, ZK525.7, C15B12.13, K08A8.6, H24G06.2, ZC250.7,
F16A11.8, K11G9.10, T28B11.3, T06A4.5, T09F5.19, K01A12.9, F14H12.11, C26B9.8, C34E11.14, F16F9.9, F54H5.10, F55A12.11, C24H11.12, C38C5.2, K08F4.14, ZC250.6, Y7A9D.63, C18H9.9, C31H5.11, F41E7.16, C04C11.12, T21E12.6, C27C7.13, C05C9.10, M03A1.10,
C41G11.15, Y75B8A.57, C45E1.9, ZC64.9, K04F10.8, Y69A2AR.48, C28H8.14, C43D7.15, C44H4.12, C01F4.5, F35C12.5, C52E4.17, Y71G12B.36, H20J18.2, ZK470.13, C05A9.3, F22E10.7, F26A10.7, C07H6.17, B0414.11, T22C1.14, C56C10.14, W03G11.15, F46F2.9, R151.17,
F56F10.10, C52G5.5, C31H2.10, D2024.17, Y67D8A.6, C12C8.5, B0250.15, F57G4.15, D1065.8, F25H8.9, F26A10.6, C05B10.14, F14F3.7, ZK1025.13, C13C12.6, K09B11.19, C04C3.11, C36F7.15, F44B9.11, T04C12.15, B0212.8, T04C12.21, D2045.10, C13G3.5, K10F12.10,
Y45F10B.61, K02E2.12, C34H3.20, ZK867.23, ZK262.18, C28G1.11, F22A3.15, K12F2.4, M88.9, F17C8.12, F10D7.11, F38B7.12, F08B12.6, Y73F8A.1172, T22C8.9, F59B8.5, F46C5.12, F13H10.10, F11D5.27, K07H8.16, B0353.2, C09D1.5, F56E3.9, B0457.16, K04D7.13,
Y87G2A.23, F08H9.15, C41A3.4, R07H5.12, F18E2.7, F49E10.8, R107.10, T04C12.22, W10D5.4, Y39H10A.8, Y5H2A.5, B0302.7, T04C9.12, R04D3.13, C44B7.19, F12D9.17, F47E1.12, H21P03.5, D1081.15, H21P03.6, M163.17, C05D2.11, K01A2.13, Y39G10AR.26, F15A2.10,
F59F5.10, W10G6.5, F11D5.15, ZK180.10, F53A9.11, Y48B6A.18, C10F3.14, BE0003N10.4, F55A8.5, F42D1.10, C49A1.13, ZC334.14, F38E11.21, C04G2.14, K02G10.13, R08E3.9, H40L08.5, C32E12.7, ZK377.7, M79.15, Y37E3.23, K02D3.5, Y73B6BL.286, C48C5.9, F23F12.16,
B0495.21, C48C5.8, H09G03.3, C47E8.13, R04F11.24, F48C1.13, F26A10.11, Y55F3BR.14, F25F2.3, R11B5.7, C06A12.17, T12A2.19, F53B1.16, Y43F8A.8, T28B11.25, Y51A2B.14, F25F1.3, Y76F7A.1, M6.10, C06E7.89, T10E9.11, F14H12.15, F44A2.11, W07G1.18, C54C6.10,
K10D6.25, C48D1.13, F57B1.10, F08F1.14, F46E10.14, F52E4.13, C45B2.11, K07E12.4, F38B7.13, F43B10.3, F49E10.26, H36N01.3, VC5.11, ZK377.9, Y82E9BR.29, H05G16.2, T06H11.13, C01B7.9, Y48C3A.25, R02D5.12, T27E9.11, Y116A8C.48, F19G12.13, T16A9.6, Y46E12A.11,
C31G12.7, Y54F10AM.12, C13G3.9, Y59C2A.4, Y42H9B.8, Y55F3BR.16, T01B6.5, W03G9.11, K11G9.7, K03B8.23, T08B2.14, F27C1.16, Y51A2D.37, ZC64.12, F22E12.8, F25D7.11, F48A11.9, F45B8.6, F56F11.7, T10B10.11, W06A7.9, F29F11.16, T14G10.9, Y71F9AR.5, R04F11.12,
Y39G10AR.30, T24D8.17, T02E9.28, F31E8.21, C09D8.14, F25H8.16, K11G9.14, Y37A1B.332, Y7A5A.15, Y4C6B.100, R05D7.9, F29G6.4, srpr-1.1, R07G3.11, W10C8.13, K01A6.18, F58H1.12, R03D7.9, Y76F7A.5, T22B7.12, T03G11.14, F58A4.21, F23H12.20, F35B12.12, B0395.10,
T22B7.16, W06F12.7, W05E10.15, C06B8.14, T24A11.7, C53B7.10, H08J11.10, M79.10, C24H11.13, F54C4.7, C48A7.13, R11B5.8, F28F9.8, W05B2.13, F35F11.4, R13H4.13, T21B4.18, C18A3.14, Y62F5A.15, W06H8.15, C07H4.3, F59A1.17, C06E7.94, C40H5.13, C48E7.13,
F26A10.26, K02E2.13, F42A9.15, F20D1.15, ZK675.7, K02F2.10, C24F3.7, K10D6.9, Y71H10A.3, C46G7.111, C06G1.8, Y59A8B.33, Y50D7A.18, F35C11.13, Y66A7AL.3, F11C1.16, ZK377.4, M163.16, F52F12.12, ZK867.20, F58F6.9, T21H3.7, M03D4.77, C02C6.11, C05B5.13,
B0393.14, F15C11.5, F43D2.12, T10E10.8, K08A8.9, T06E8.7, E01G6.4, F57F4.5, Y46E12BL.7, T13F3.10, F52F12.14, D1022.16, T21B10.10, C16C2.10, R07G3.12, ZK617.18, F07C3.15, F47E1.15, B0250.14, F22F1.9, B0365.10, T01H3.9, W06B3.4, W04A4.7, C24A1.6,
F57B10.17, K03H9.6, Y53F4B.53, Y54E10A.23, C02B10.71, Y73B6BL.272, K02A4.3, F09E10.16, F10G8.11, K01A12.5, anr-24, T21G5.9, M176.15, T06F4.18, C18B12.9, F15B9.13, C52B9.17, C36F7.14, ZK1025.11, C47G2.13, T04C12.23, F14D1.3, C34F6.13, K11C4.7, F08A8.10
